# Casparian strip assembly

Organism: Arabidopsis thaliana
Source: Gene Ontology annotations
Aspect: biological process
Evidence codes: IBA biological aspect of ancestor; IEA electronic annotation; IMP mutant phenotype

The aggregation, arrangement and bonding together of a set of components to form a Casparian strip, a region of plant cell wall specialised to act as a seal to prevent back leakage of secreted material.

Genes annotated directly (4):
- AT2G16385 (aspartate carbamoyltransferase): involved in, IMP PMID:28104889; IBA
- AT4G34600 (uncharacterized protein): involved in, IMP PMID:28104889; IBA
- GSO1 (Leucine-rich repeat transmembrane protein kinase): involved in, IMP PMID:28104889; IEA
- GSO2 (Leucine-rich repeat transmembrane protein kinase): involved in, IMP PMID:28104889; IEA

Identifier: GO:0160073
Synonyms: Casparian strip formation
Parent terms: is a cellular component assembly; part of plant-type cell wall assembly
